basal cell carcinoma
Drosophila melanogaster, Alliance of Genome Resources disease annotations

A skin carcinoma affecting basal cells.

Identifier: DOID:2513
Synonyms: Basal Cell Cancer; basal cell cancers; basal cell carcinoma of skin; basal cell carcinomas; basal cell epithelioma; Basal Cell Epitheliomas
Parent terms: is a skin carcinoma; is a Basal Cell Neoplasms
Child terms with annotated genes: basaloid squamous cell carcinoma (1); Multiple Basal Cell Carcinoma (5)
Evidence codes: IEA electronic annotation

Associated genes (18):
- crn (crooked neck): implicated via orthology, IEA based on CRNKL1 (Hsa)
- Ku80 (Ku80): marker via orthology, IEA based on XRCC5 (Hsa)
- Irbp (Inverted repeat-binding protein): marker via orthology, IEA based on XRCC6 (Hsa)
- ptc (patched): marker via orthology, IEA based on PTCH1 (Hsa) | implicated via orthology, IEA based on PTCH1 (Hsa), PTCH2 (Hsa), Ptch1 (Mmu)
- Hr96 (Hormone receptor-like in 96): marker via orthology, IEA based on VDR (Hsa)
- p53 (p53): marker via orthology, IEA based on TP53 (Hsa)
- hh (hedgehog): implicated via orthology, IEA based on SHH (Hsa)
- smo (smoothened): implicated via orthology, IEA based on SMO (Hsa) | marker via orthology, IEA based on SMO (Hsa)
- hoe1 (hoepel1): implicated via orthology, IEA based on OCA2 (Hsa)
- CG31693 (uncharacterized protein): implicated via orthology, IEA based on OCA2 (Hsa)
- hoe2 (hoepel2): implicated via orthology, IEA based on OCA2 (Hsa)
- vap (vacuolar peduncle): implicated via orthology, IEA based on RASA1 (Hsa)
- Ogg1 (8-oxoguanine DNA glycosylase): marker via orthology, IEA based on OGG1 (Hsa)
- CG13801 (uncharacterized protein): implicated via orthology, IEA based on OCA2 (Hsa)
- CTCF (CTCF): implicated via orthology, IEA based on CTCF (Hsa)
- caly (calypso): implicated via orthology, IEA based on BAP1 (Hsa)
- CG11262 (uncharacterized protein): implicated via orthology, IEA based on OCA2 (Hsa)
- ninaB (neither inactivation nor afterpotential B): marker via orthology, IEA based on RPE65 (Hsa)

Further genes annotated to more specific terms (2):
- Su(fu) (Suppressor of fused)
- ci (cubitus interruptus)
